Disease: pontocerebellar hypoplasia type 2F
Species: Rattus norvegicus
Database: Alliance of Genome Resources disease annotations
Description: A pontocerebellar hypoplasia type 2 characterized by progressive microcephaly and variable neurologic signs and symptoms that has material basis in homozygous or compound heterozygous mutation in the TSEN15 gene on chromosome 1q25.3.
Identifier: DOID:0112329
Synonyms: PCH2F
Parent terms: is a autosomal recessive disease; is a pontocerebellar hypoplasia type 2
Evidence codes: IEA electronic annotation

Associated genes (1):
- Tsen15 (tRNA splicing endonuclease subunit 15): implicated via orthology, IEA based on TSEN15 (Hsa)
